Gene list: KYSE-450
Species: Homo sapiens
Database: Enrichr library DepMap CRISPR GeneDependency CellLines 2023
Set type: genes whose CRISPR knockout reduces the fitness of a cancer cell line
Resource: https://depmap.org/

Genes (373):
EP300, TMEM242, DICER1, GMNN, TBC1D28, TEN1, ARPP19, EHMT2, NSUN4, FOSL1, EEF1A1, CXXC1, DCP2, ERCC6L, FAAP100, UBR5, EIF3L, DPH1, KRTAP10-9, HARS2, TRMT10A, LCE1F, RPUSD4, DNLZ, MRPL50,
SLC25A26, RPL6, LAGE3, HSPA14, NDUFB4, LMNA, ST13, GPATCH1, ZNF593, MRM2, MARCHF5, EEF1E1, NKAPD1, RPL13A, OLA1, TUBB4B, ATMIN, BAP1, ELOF1, PTCD1, TSEN34, ADAT3, PTP4A1, KRTAP5-1, TRUB2,
SHLD1, SLC3A2, RPL15, LENG8, CACNB3, CCNC, PTK2, UBE2T, NDUFAF3, LARS2, ZNF236, TNPO1, TOX4, DHX29, WARS2, TRMT10C, GRAP, AMY2A, MEAF6, WDR70, GET1, ARPC2, ATP5PF, UTP14A, NAF1,
RNF40, CIT, RPS2, HNRNPA1, ISCA1, MRPS7, SLC39A10, PHF12, MRPL18, PTBP1, PNKP, BRD2, BRD1, CARM1, WASHC2C, COXFA4, PRCC, MRPL19, NME6, UBE2V1, AQP7, MRPL2, ICE2, CUL2, COA5,
MIMS1, TSFM, MRPL42, MRPL16, DPH5, TSLIG3B, CTC1, INTS4, OR7G2, KRTAP21-1, MRPL12, SNRPD3, IDH3A, TUBD1, NDUFA13, SPAG5, RRAGA, HAPSTR1, CXADR, CWC25, NOA1, CSDE1, LCE2C, RPL21, TIMM50,
RPL23A, CCDC88B, TFAP4, PPP6C, TP63, RARS2, GADD45GIP1, MRPS31, NDUFA8, KAT7, PRDM10, NUP58, NXT1, KRTAP5-3, LENG1, RASGRP2, NDE1, GFM1, COA7, RICTOR, NDUFS2, KIF14, MRPL54, ATP5PO, MRPL44,
MRPS18B, COX6B1, COA3, ITGB1, LEMD2, GOLGA8N, MRPS35, NDUFS1, RPRD1B, SDHAF2, EXOC4, VPS16, ATXN10, GTF3C6, OR6C6, FOXO3, MPHOSPH8, SSBP1, SPATA31A7, SNRNP48, EIF3K, WDR36, LLPH, GATC, C1QBP,
MIX23, LGALS9, RANBP3, MRPS27, OR1E2, PIK3CA, SOS1, ARHGEF7, IWS1, LRRC37A2, NDUFA2, MRPL23, CDK8, SACK1D, SHLD2, DUXA, INHBE, RPL35A, AJM1, ORC3, RNF168, RRN3, MT2A, IMMT, UBE2S,
FAM50B, SUMO2, SLC25A5, AIFM1, UBA5, ASCC3, REV3L, SLC35A1, DNAJC21, ATP5MG, CMIP, DPH6, MRPL20, CD3D, ARID1A, EFR3A, MRPL3, MTFMT, AARS2, PXN, UFC1, EAF1, OR10C1, ERBB3, GLMN,
VEZT, NRDC, BNIP2, MED7, DRAP1, ZNHIT1, POT1, HNRNPA1L2, SAP130, TUFM, RPP25L, SLC7A5, HSD17B10, MRPS9, TSPYL5, MRPS2, OR4C46, MIOS, POLR1G, ENO1, MRE11, TIMM17A, MRPL47, VPS26A, NPM1,
DNAJC19, TENT4B, PPA2, CA5A, CEP131, ATP5ME, ZFC3H1, MRPL13, MRPL28, TPRKB, VPS29, COG4, ZC3H13, STARD7, CIRSR, NF2, PRKRIP1, MRPL14, LAMTOR4, XRCC2, TWNK, NUTM2A, SSBP3, CEP85, MRPL40,
MRPS6, MYBL2, KDM8, CAND1, TWF1, NME2, SLC25A28, ADAT2, TRMT61A, CLK2, TUBE1, PC, CNOT9, NISCH, FARS2, TEFM, RNASEK, GON4L, TRIP13, BRCA2, TOR2A, COG2, ERAL1, ILK, TLN1,
RCC1L, PALB2, RPS10, GATB, BTAF1, VPS4A, UFM1, HEMK2, AURKAIP1, ACTR5, CNOT2, RELA, HSPA13, PBX2, MRPS18C, RPL7L1, MORC2, RTTN, MRPS25, HNRNPF, MAP1LC3B, PIK3R4, DHX35, MRPL24, MRPL15,
CCDC137, PARS2, SREBF1, HSF1, ZNF511, CCDC51, MTERF3, H2AC7, EARS2, CHD8, AGAP2, METTL17, DDX28, LSM12, TAF13, ODR4, PNISR, MRPS28, SETDB1, PRORP, LRRC37B, TRMT6, PDCD5, CPAP, UFL1,
DDA1, SMG1, CPAMD8, PF4, ATP7A, RHOA, FIS1, SOX2, FUBP1, MYBPHL, EGFR, MCMBP, VTI1B, RPSA, C9orf78, CAMLG, LST1, MRPS15, RPL36A, OST4, NCKAP1, RTRAF, QRSL1
